GO term: aminocarboxymuconate-semialdehyde decarboxylase activity
Species: Dictyostelium discoideum
Database: Gene Ontology annotations
Description: Catalysis of the reaction: 2-amino-3-carboxymuconate 6-semialdehyde + H+ = 2-aminomuconate 6-semialdehyde + CO2.
Identifier: GO:0001760
Synonyms: ACMSD activity
Parent terms: is a carboxy-lyase activity
Aspect: molecular function
Evidence codes: IEA electronic annotation; ISS sequence or structural similarity

Genes annotated directly (1):
- acmsd (aminocarboxymuconate-semialdehyde decarboxylase): enables, IEA; ISS
